Relations of Homo sapiens RXFP2 in curated interaction databases, through Pathway Commons

RXFP2 interacts with CNPY4 (BioGRID) [PMID 33961781]; INSL3 (BioGRID/HPRD) [PMID 12114498]; LIMK1 (BioGRID) [PMID 33961781]; OSBPL8 (BioGRID) [PMID 33961781]; RLN2 (HPRD) [PMID 12506116].